XRCC5 (X-ray repair cross complementing 5) (part 7 of 8)
Homo sapiens, GTRD 20.06

Method: at least one ChIP-seq meta-cluster of the factor in the promoter, -1000 to +100 bp from the transcription start site

Bound genes, continued:
PRKD1, PRKD2, PRKD3, PRKD3-DT, PRKDC, PRKG1, PRKG1-AS1, PRKG2, PRKN, PRKRA, PRKRIP1, PRLHR, PRLR, PRM1, PRM2, PRM3, PRMT1, PRMT2, PRMT2IP, PRMT3, PRMT5, PRMT5-DT, PRMT7, PRNP, PRNT,
PRO1804, PROC, PROCA1, PROCR, PROKR1, PROM1, PRORP, PRORSD1P, PROS1, PROSER1, PROSER2, PROSER2-AS1, PROSER3, PROX1, PROX1-AS1, PROZ, PRP4K, PRPF18, PRPF19, PRPF3, PRPF31, PRPF38A, PRPF38B, PRPF39, PRPF4,
PRPF40A, PRPF40B, PRPF6, PRPF8, PRPH, PRPS1, PRPS2, PRPSAP1, PRPSAP2, PRR11, PRR12, PRR13, PRR14, PRR14L, PRR15, PRR16, PRR18, PRR19, PRR27, PRR29, PRR3, PRR35, PRR36, PRR4, PRR5,
PRR7, PRRC1, PRRC2A, PRRC2B, PRRC2C, PRRG1, PRRG2, PRRT1, PRRT1B, PRRT2, PRRT3, PRRT3-AS1, PRRT4, PRSS12, PRSS16, PRSS21, PRSS22, PRSS23, PRSS27, PRSS30P, PRSS35, PRSS36, PRSS41, PRSS47P, PRSS48,
PRSS51, PRSS56, PRSS59P, PRSS8, PRTFDC1, PRTG, PRTN3, PRUNE1, PRXL2A, PRXL2B, PRXL2C, PSAP, PSAT1, PSCA, PSD, PSD2-AS1, PSD3, PSD4, PSEN1, PSEN2, PSENEN, PSG6, PSG8, PSIP1, PSKH1,
PSKH2, PSMA1, PSMA2, PSMA2P3, PSMA3, PSMA3-AS1, PSMA4, PSMA5, PSMA6, PSMA7, PSMB1, PSMB10, PSMB11, PSMB3, PSMB4, PSMB5, PSMB6, PSMB7, PSMB8, PSMB8-AS1, PSMB9, PSMC1, PSMC2, PSMC3, PSMC3IP,
PSMC4, PSMC5, PSMC6, PSMD1, PSMD10, PSMD11, PSMD12, PSMD12P1, PSMD13, PSMD14, PSMD14-DT, PSMD2, PSMD3, PSMD4, PSMD5, PSMD6, PSMD7, PSMD7-DT, PSMD8, PSMD9, PSME1, PSME2, PSME3, PSME3IP1, PSME4,
PSMF1, PSMG1, PSMG2, PSMG3, PSMG3-AS1, PSMG4, PSORS1C1, PSPH, PSRC1, PSTK, PSTPIP1, PSTPIP2, PTAFR, PTAR1, PTBP1, PTBP2, PTBP3, PTCD1, PTCD2, PTCD3, PTCH1, PTCH2, PTCHD4, PTDSS1, PTDSS2,
PTEN, PTENP1, PTENP1-AS, PTER, PTGDR2, PTGDS, PTGER1, PTGER3, PTGER4, PTGES, PTGES2, PTGES2-DT, PTGES3, PTGES3L, PTGES3L-AARSD1, PTGFRN, PTGR1, PTGR2, PTGR3, PTGS1, PTGS2, PTH1R, PTHLH, PTK2, PTK2B,
PTK6, PTK7, PTMA, PTMS, PTOV1, PTOV1-AS1, PTP4A1, PTP4A2, PTP4A3, PTPA, PTPDC1, PTPMT1, PTPN1, PTPN11, PTPN12, PTPN13, PTPN14, PTPN18, PTPN21, PTPN22, PTPN23, PTPN23-DT, PTPN3, PTPN4, PTPN6,
PTPN7, PTPN9, PTPRA, PTPRD, PTPRD-DT, PTPRE, PTPRF, PTPRG, PTPRG-AS1, PTPRH, PTPRK, PTPRM, PTPRN, PTPRO, PTPRR, PTPRS, PTPRU, PTRH1, PTRH2, PTRHD1, PTS, PTTG1IP, PUDP, PUF60, PUM1,
PUM2, PUM3, PURA, PURB, PURG, PURPL, PUS1, PUS10, PUS3, PUS7, PUS7L, PUSL1, PVALEF, PVR, PVRIG, PVT1, PWP1, PWWP2A, PWWP3A, PXDC1, PXDNL, PXK, PXMP2, PXMP4, PXN,
PXN-AS1, PXT1, PXYLP1, PYCARD-AS1, PYCR1, PYCR2, PYCR3, PYGB, PYGL, PYGM, PYGO2, PYM1, PYROXD1, PYROXD2, PYURF, PYY, PYY2, QARS1, QDPR, QKI, QNG1, QPCT, QPCTL, QPRT, QRFP,
QRFPR, QRICH1, QRSL1, QSER1, QSOX1, QTGAL, QTMAN, QTRT1, QTRT2, R3HCC1, R3HCC1L, R3HDM1, R3HDM2, R3HDM2-DT, R3HDM4, R3HDML, R3HDML-AS1, RAB10, RAB11A, RAB11AP2, RAB11B, RAB11B-AS1, RAB11FIP1, RAB11FIP2, RAB11FIP3,
RAB11FIP4, RAB11FIP5, RAB12, RAB13, RAB14, RAB15, RAB17, RAB17-DT, RAB18, RAB1A, RAB1B, RAB20, RAB21, RAB22A, RAB23, RAB24, RAB26, RAB27A, RAB27B, RAB28, RAB29, RAB2A, RAB2B, RAB30, RAB30-DT,
RAB31, RAB32, RAB33B, RAB33B-AS1, RAB34, RAB35, RAB35-AS1, RAB36, RAB37, RAB39A, RAB39B, RAB3A, RAB3B, RAB3C, RAB3D, RAB3GAP1, RAB3GAP2, RAB3IL1, RAB3IP, RAB3IP-DT, RAB40B, RAB40C, RAB42, RAB43, RAB44,
RAB4A, RAB4A-AS1, RAB4B, RAB5A, RAB5B, RAB5C, RAB5IF, RAB6A, RAB6B, RAB6C, RAB6D, RAB7A, RAB7B, RAB8A, RAB8B, RAB9A, RABAC1, RABEP1, RABEP2, RABEPK, RABGAP1, RABGAP1L, RABGAP1L-DT, RABGEF1, RABGEF1P1,
RABGGTA, RABGGTB, RABIF, RABL2A, RABL2B, RABL3, RABL6, RAC1, RAC3, RACGAP1, RACK1, RAD1, RAD17, RAD18, RAD21, RAD21-AS1, RAD21L1, RAD23A, RAD23B, RAD50, RAD51, RAD51-AS1, RAD51AP1, RAD51AP2, RAD51B,
RAD51C, RAD51D, RAD52, RAD54B, RAD54L, RAD9A, RAD9B, RADIL, RADX, RAE1, RAET1E, RAET1E-AS1, RAET1G, RAET1K, RAF1, RAG1, RAI1, RAI14, RALA, RALB, RALBP1, RALGAPA1, RALGAPA1P1, RALGAPA2, RALGAPB,
RALGDS, RALGPS1, RALGPS2, RALY, RALYL, RAMAC, RAMP1, RAMP2, RAMP2-AS1, RAN, RANBP1, RANBP10, RANBP2, RANBP3, RANBP3-DT, RANBP6, RANBP9, RANGAP1, RANGRF, RAP1A, RAP1B, RAP1GAP, RAP1GAP2, RAP1GDS1, RAP2A,
RAP2B, RAP2C, RAP2C-AS1, RAPGEF1, RAPGEF2, RAPGEF3, RAPGEF4-AS1, RAPGEF5, RAPGEF6, RAPGEFL1, RAPH1, RARA, RARA-AS1, RARG, RARRES2, RARS1, RARS2, RASA1, RASA2, RASA2-IT1, RASA4, RASAL1, RASAL2, RASAL2-AS1, RASAL3,
RASD1, RASD2, RASGEF1A, RASGEF1B, RASGRF1, RASGRP2, RASGRP3, RASGRP4, RASIP1, RASL10B, RASL11A, RASSF1, RASSF1-AS1, RASSF2, RASSF3, RASSF3-AS1, RASSF4, RASSF5, RASSF6, RASSF7, RASSF8, RASSF8-AS1, RAVER1, RAVER2, RB1,
RB1-DT, RB1CC1, RBAK, RBAK-RBAKDN, RBAKDN, RBBP4, RBBP5, RBBP6, RBBP7, RBBP8, RBBP8NL, RBBP9, RBCK1, RBFA, RBFOX2, RBIS, RBKS, RBL1, RBL2, RBM11, RBM12, RBM12B, RBM12B-DT, RBM14, RBM14-RBM4,
RBM15, RBM15-AS1, RBM15B, RBM17, RBM18, RBM19, RBM22, RBM22P4, RBM23, RBM24, RBM25, RBM26, RBM26-AS1, RBM27, RBM27-POU4F3, RBM28, RBM3, RBM33, RBM33-DT, RBM34, RBM38, RBM39, RBM4, RBM41, RBM42,
RBM43, RBM45, RBM46, RBM47, RBM48, RBM4B, RBM5, RBM7, RBM8A, RBMS1, RBMS2, RBMS3, RBMS3-AS3, RBMX, RBMX2, RBMXL1, RBP2, RBP5, RBPJ, RBPJL, RBPMS, RBPMS-AS1, RBSN, RBX1, RC3H1,
RC3H1-DT, RC3H2, RCAN1, RCAN2, RCAN2-DT, RCAN3, RCBTB1, RCBTB2, RCC1, RCC1L, RCC2, RCC2-AS1, RCCD1, RCE1, RCHY1, RCL1, RCN1, RCN2, RCN3, RCOR1, RCOR2, RCOR3, RCSD1, RCVRN, RDH10,
RDH10-AS1, RDH11, RDH12, RDH13, RDH14, RDH5, RDH8, RDM1, RDM1P5, RDUR, RDX, RDXP1, REC8, RECK, RECQL, RECQL5, REDIC1, REEP2, REEP3, REEP4, REEP5, REEP6, REG4, REL, REL-DT,
RELA, RELB, RELCH, RELL1, RELL2, RELN, RELT, REM2, REP15, REPIN1, REPS1, RER1, RERE, RERG, RERGL, RESF1, RESP18, REST, RETREG2, RETREG3, RETSAT, REV1, REV3L, REX1BD, REXO1,
REXO2, REXO4, REXO5, RFC1, RFC2, RFC3, RFC4, RFC5, RFESD, RFFL, RFK, RFNG, RFPL2, RFT1, RFTN1, RFWD3, RFX1, RFX2, RFX3, RFX4, RFX5, RFX5-AS1, RFX7, RFX8, RFXANK,
RFXAP, RGCC, RGL1, RGL2, RGL3, RGMB, RGMB-AS1, RGN, RGP1, RGPD8, RGR, RGS10, RGS11, RGS12, RGS14, RGS17, RGS19, RGS2, RGS20, RGS3, RGS4, RGS5, RGS6, RGS9, RGS9BP,
RGSL1, RHAG, RHBDD1, RHBDD2, RHBDD3, RHBDF1, RHBDF2, RHBDL1, RHBDL2, RHBDL3, RHBG, RHCE, RHCG, RHEB, RHEBL1, RHNO1, RHOA, RHOB, RHOBTB1, RHOBTB2, RHOBTB2-AS1, RHOBTB3, RHOC, RHOD, RHOF,
RHOG, RHOH, RHOJ, RHOQ, RHOT1, RHOT2, RHOU, RHOV, RHPN1, RHPN1-AS1, RHPN2, RIBC1, RIBC2, RIC1, RIC8A, RIC8B, RICTOR, RIDA, RIDAP1, RIF1, RIGI, RILP, RILPL1, RILPL2, RIMKLB,
RIMOC1, RIMS3, RIN1, RIN2, RIN3, RING1, RINT1, RIOK1, RIOK2, RIOK3, RIOX1, RIOX2, RIPK1, RIPK2, RIPK4, RIPOR1, RIPOR2, RIPOR3, RIPOR3-AS1, RIT1, RITA1, RLF, RLIG1, RLN1, RLN3,
RMC1, RMDN1, RMDN2, RMDN3, RMI1, RMI2, RMND1, RMND5A, RMND5B, RMP24, RMP24P1, RMP64, RMRP, RN7SK, RN7SKP11, RN7SKP114, RN7SKP119, RN7SKP12, RN7SKP123, RN7SKP129, RN7SKP130, RN7SKP152, RN7SKP168, RN7SKP175, RN7SKP190,
RN7SKP192, RN7SKP193, RN7SKP227, RN7SKP241, RN7SKP259, RN7SKP260, RN7SKP73, RN7SKP92, RN7SL1, RN7SL113P, RN7SL14P, RN7SL160P, RN7SL168P, RN7SL181P, RN7SL2, RN7SL209P, RN7SL233P, RN7SL258P, RN7SL263P, RN7SL26P, RN7SL273P, RN7SL3, RN7SL306P, RN7SL30P, RN7SL346P,
RN7SL363P, RN7SL371P, RN7SL382P, RN7SL391P, RN7SL394P, RN7SL39P, RN7SL413P, RN7SL429P, RN7SL444P, RN7SL446P, RN7SL448P, RN7SL45P, RN7SL472P, RN7SL473P, RN7SL521P, RN7SL525P, RN7SL563P, RN7SL57P, RN7SL596P, RN7SL604P, RN7SL608P, RN7SL621P, RN7SL652P, RN7SL653P, RN7SL657P,
RN7SL672P, RN7SL688P, RN7SL698P, RN7SL736P, RN7SL743P, RN7SL76P, RN7SL771P, RN7SL774P, RN7SL784P, RN7SL789P, RN7SL809P, RN7SL812P, RN7SL82P, RN7SL832P, RN7SL834P, RN7SL862P, RN7SL96P, RNA5-8SP2, RNA5S17, RNA5SP112, RNA5SP122, RNA5SP146, RNA5SP155, RNA5SP158, RNA5SP162,
RNA5SP174, RNA5SP181, RNA5SP19, RNA5SP190, RNA5SP202, RNA5SP207, RNA5SP21, RNA5SP221, RNA5SP242, RNA5SP243, RNA5SP257, RNA5SP281, RNA5SP283, RNA5SP304, RNA5SP324, RNA5SP34, RNA5SP349, RNA5SP359, RNA5SP362, RNA5SP40, RNA5SP425, RNA5SP431, RNA5SP435, RNA5SP44, RNA5SP442,
RNA5SP448, RNA5SP456, RNA5SP463, RNA5SP477, RNA5SP478, RNA5SP493, RNA5SP496, RNA5SP514, RNA5SP528, RNA5SP532, RNA5SP60, RNA5SP78, RNA5SP80, RNA5SP89, RNASE11, RNASE2, RNASE4, RNASE9, RNASEH1, RNASEH1-DT, RNASEH1P2, RNASEH2A, RNASEH2B, RNASEH2C, RNASEK,
RNASEK-C17orf49, RNASEL, RNASET2, RND1, RND2, RND3, RNF10, RNF103, RNF103-CHMP3, RNF11, RNF111, RNF113A, RNF114, RNF115, RNF121, RNF123, RNF126, RNF128, RNF13, RNF130, RNF138, RNF139, RNF139-DT, RNF14, RNF141,
RNF144A, RNF144B, RNF145, RNF146, RNF149, RNF150, RNF151, RNF157, RNF157-AS1, RNF166, RNF167, RNF168, RNF169, RNF170, RNF180, RNF181, RNF182, RNF183, RNF185, RNF186, RNF187, RNF19A, RNF19B, RNF2, RNF20,
RNF207, RNF208, RNF213, RNF213-AS1, RNF214, RNF215, RNF216, RNF216P1, RNF217, RNF217-AS1, RNF220, RNF225, RNF227, RNF25, RNF31, RNF32-DT, RNF34, RNF38, RNF39, RNF4, RNF40, RNF41, RNF43, RNF44, RNF5,
RNF6, RNF7, RNF8, RNFT1, RNFT1-DT, RNFT2, RNGTT, RNH1, RNLS, RNMT, RNPC3, RNPC3-DT, RNPEP, RNPEPL1, RNPS1, RNU1-1, RNU1-103P, RNU1-108P, RNU1-134P, RNU1-23P, RNU1-38P, RNU1-47P, RNU1-5P, RNU1-8P, RNU11,
RNU12, RNU2-10P, RNU2-17P, RNU2-2, RNU2-37P, RNU2-4P, RNU2-63P, RNU4-15P, RNU4-18P, RNU4-2, RNU4-40P, RNU4-51P, RNU4-67P, RNU4-71P, RNU4ATAC, RNU4ATAC11P, RNU5A-1, RNU5A-8P, RNU5B-1, RNU5D-1, RNU5E-1, RNU5E-6P, RNU5F-1, RNU6-1, RNU6-1025P,
RNU6-1123P, RNU6-1131P, RNU6-1138P, RNU6-1160P, RNU6-1187P, RNU6-1191P, RNU6-1203P, RNU6-1211P, RNU6-1236P, RNU6-1237P, RNU6-1257P, RNU6-1261P, RNU6-1276P, RNU6-1299P, RNU6-1301P, RNU6-1306P, RNU6-1309P, RNU6-1311P, RNU6-1322P, RNU6-1337P, RNU6-1340P, RNU6-137P, RNU6-148P, RNU6-158P, RNU6-169P,
RNU6-170P, RNU6-181P, RNU6-188P, RNU6-189P, RNU6-194P, RNU6-2, RNU6-22P, RNU6-237P, RNU6-263P, RNU6-317P, RNU6-323P, RNU6-362P, RNU6-384P, RNU6-409P, RNU6-414P, RNU6-430P, RNU6-433P, RNU6-442P, RNU6-450P, RNU6-513P, RNU6-554P, RNU6-559P, RNU6-564P, RNU6-611P, RNU6-612P,
RNU6-643P, RNU6-678P, RNU6-681P, RNU6-682P, RNU6-7, RNU6-709P, RNU6-728P, RNU6-743P, RNU6-745P, RNU6-752P, RNU6-786P, RNU6-798P, RNU6-8, RNU6-813P, RNU6-821P, RNU6-826P, RNU6-841P, RNU6-859P, RNU6-874P, RNU6-881P, RNU6-883P, RNU6-9, RNU6-919P, RNU6-92P, RNU6-939P,
RNU6-951P, RNU6-97P, RNU6-999P, RNU6ATAC, RNU6ATAC17P, RNU6ATAC19P, RNU6ATAC42P, RNU6ATAC7P, RNU7-1, RNU7-124P, RNU7-140P, RNU7-160P, RNU7-161P, RNU7-194P, RNU7-195P, RNU7-200P, RNU7-27P, RNU7-38P, RNU7-54P, RNVU1-2, RNVU1-21, RNVU1-22, RNVU1-26, RNVU1-27, RNVU1-28,
RNVU1-2A, RNVU1-3, RNVU1-31, RNVU1-34, RNVU1-4, RNVU1-6, RNY1, RNY1P11, RNY1P9, RNY3, RNY4, RNY4P10, RNY4P14, RNY4P34, RO60, ROBO1, ROBO2, ROBO3, ROCK1, ROCK1P1, ROCK2, ROGDI, ROM1, ROMO1, ROPN1L,
ROR1, ROR2, RORA, RORA-AS1, RORC, RP1, RP2, RP9, RP9P, RPA1, RPA2, RPA3, RPAIN, RPAP1, RPAP2, RPAP3, RPE, RPEL1, RPF2, RPGR, RPGRIP1, RPGRIP1L, RPH3A, RPH3AL, RPIA,
RPL10, RPL10A, RPL10L, RPL10P13, RPL10P15, RPL10P5, RPL10P8, RPL11, RPL12, RPL12P3, RPL13, RPL13A, RPL13AP19, RPL13AP22, RPL13P14, RPL13P5, RPL14, RPL15, RPL17, RPL17-C18orf32, RPL17P16, RPL17P41, RPL17P46, RPL18, RPL18A,
RPL19, RPL21, RPL21P119, RPL21P122, RPL21P125, RPL21P2, RPL21P25, RPL21P29, RPL21P42, RPL21P43, RPL21P54, RPL21P96, RPL22, RPL22L1, RPL23, RPL23A, RPL23AP21, RPL23AP36, RPL23AP42, RPL23AP5, RPL23AP54, RPL23AP6, RPL23AP7, RPL23AP77, RPL23AP79,
RPL23AP8, RPL23AP82, RPL23AP85, RPL23AP92, RPL23AP94, RPL24, RPL26, RPL26L1, RPL26L1-AS1, RPL27, RPL27A, RPL27P6, RPL28, RPL29, RPL29P1, RPL3, RPL30, RPL30P9, RPL31, RPL31P24, RPL31P29, RPL31P63, RPL32, RPL32P27, RPL32P3,
RPL32P6, RPL34, RPL34-DT, RPL34P27, RPL34P29, RPL34P31, RPL34P35, RPL35, RPL35A, RPL35AP, RPL35AP15, RPL35AP17, RPL35P5, RPL36, RPL36A, RPL36A-HNRNPH2, RPL36AL, RPL36AP27, RPL36AP46, RPL36P8, RPL37, RPL37A, RPL37A-DT, RPL37P19, RPL38,
RPL39L, RPL39P28, RPL4, RPL41, RPL4P6, RPL5, RPL6, RPL7, RPL7A, RPL7AP37, RPL7AP70, RPL7AP83, RPL7L1, RPL7L1P1, RPL7P29, RPL7P3, RPL8, RPL8P5, RPL9, RPL9P12, RPL9P14, RPL9P17, RPLP0, RPLP0P12, RPLP0P2,
RPLP0P3, RPLP1, RPLP2, RPN1, RPN2, RPP14, RPP21, RPP25, RPP25L, RPP30, RPP38, RPP38-DT, RPP40, RPPH1, RPRD1A, RPRD1B, RPRD2, RPRM, RPS10, RPS10-NUDT3, RPS10P1, RPS11, RPS12, RPS13, RPS13P4,
RPS14, RPS15, RPS15A, RPS15AP11, RPS15AP20, RPS15AP29, RPS15P9, RPS16, RPS17, RPS17P1, RPS18, RPS18P3, RPS19, RPS19BP1, RPS2, RPS20, RPS20P28, RPS20P29, RPS20P33, RPS21, RPS21-DT, RPS23, RPS24, RPS25, RPS26,
RPS27, RPS27A, RPS27AP3, RPS27AP4, RPS27AP9, RPS27L, RPS27P30, RPS28, RPS29, RPS2P36, RPS2P46, RPS3, RPS3A, RPS3AP3, RPS4X, RPS4XP16, RPS4XP18, RPS5, RPS6KA1, RPS6KA2, RPS6KA3, RPS6KA4, RPS6KA5, RPS6KB1, RPS6KB2,
RPS6KL1, RPS6P17, RPS6P25, RPS7, RPS7P1, RPS8, RPS8P6, RPS9, RPSA, RPSAP31, RPSAP54, RPSAP71, RPTOR, RPUSD1, RPUSD2, RPUSD3, RPUSD4, RRAD, RRAGA, RRAGB, RRAGC, RRAGC-DT, RRAS, RRAS2, RRBP1,
RREB1, RRM1, RRM2, RRM2B, RRN3, RRP1, RRP12, RRP15, RRP1B, RRP36, RRP7A, RRP7BP, RRP8, RRP9, RRS1, RRS1-DT, RSAD1, RSAD2, RSBN1, RSBN1L, RSF1, RSKR, RSL1D1, RSL24D1, RSPH1,
RSPH1-DT, RSPH14, RSPH3, RSPH4A, RSPO1, RSPO2, RSPRY1, RSRC1, RSRC2, RSRP1, RSU1, RTBDN, RTBDN-AS1, RTCA, RTEL1, RTEL1-TNFRSF6B, RTF1, RTF2, RTKN, RTKN2, RTL10, RTL8A, RTL8C, RTL9, RTN1,
RTN2, RTN3, RTN4, RTN4IP1, RTN4R, RTN4RL1, RTN4RL2, RTRAF, RTTN, RUBCN, RUFY1, RUFY2, RUFY3, RUFY4, RUMY1, RUMY2, RUNDC1, RUNDC3A, RUNDC3B, RUNX2, RUNX3, RUSC1, RUSC1-AS1, RUSC2, RUSF1,
RUSF1-DT, RUVBL1, RUVBL1-AS1, RUVBL2, RWDD1, RWDD2A, RWDD2B, RWDD3, RWDD3-DT, RWDD4, RXFP3, RXFP4, RXRA, RXRB, RXRG, RXYLT1, RYK, RYR1, RYR2, S100A1, S100A10, S100A11, S100A12, S100A13, S100A14,
S100A16, S100A2, S100A3, S100A4, S100B, S100P, S100PBP, S100Z, S1PR1, S1PR2, S1PR4, S1PR5, SAAL1, SAC3D1, SACK1A, SACK1C, SACK1D, SACK1E, SACK1G, SACK1H, SACM1L, SACS, SAE1, SAFB, SAFB2,
SAG, SAGE1, SALL1, SALL2, SALL3, SALL4, SAMD10, SAMD11, SAMD12, SAMD13, SAMD14, SAMD15, SAMD3, SAMD4A, SAMD4B, SAMD5, SAMD7, SAMD8, SAMHD1, SAMM50, SAMMSON, SANBR, SAP130, SAP18, SAP25,
SAP30, SAP30-DT, SAP30BP, SAP30L, SAP30L-AS1, SAPCD2, SAR1A, SAR1B, SARAF, SARDH, SARM1, SARNP, SARS1, SARS2, SART1, SART3, SASH1, SASS6, SAT1, SAT1-DT, SAT2, SATB1, SATB2, SATB2-AS1, SATL1,
SAV1, SAXO1, SAXO2, SAXO3, SAXO4, SAXO5, SAXO6, SAYSD1, SBDS, SBDSP1, SBF1, SBF2, SBF2-AS1, SBK1, SBK3, SBNO1, SBNO1-AS1, SBNO2, SC5D, SCAANT1, SCAF1, SCAF11, SCAF4, SCAF8, SCAI,
SCAMP1, SCAMP1-AS1, SCAMP2, SCAMP3, SCAMP4, SCAMP5, SCAND1, SCAND3, SCAND3-AS1, SCAP, SCAPER, SCARA5, SCARB1, SCARB2, SCARF1, SCARNA13, SCARNA16, SCARNA17, SCARNA2, SCARNA20, SCARNA7, SCAT1, SCCPDH, SCD, SCFD1,
SCFD2, SCG2, SCG3, SCG5, SCGB1A1, SCGB1C2, SCGB2A2, SCGB2B2, SCGN, SCHIP1, SCIMP, SCIRT, SCLT1, SCLY, SCMH1, SCMH1-DT, SCML1, SCML4, SCN1A, SCN1B, SCN2A, SCN3A, SCN3B, SCN4A, SCN4B,
SCN5A, SCN8A, SCN9A, SCNN1A, SCNN1B, SCNN1D, SCNN1G, SCO1, SCO2, SCOC, SCP2, SCP2D1, SCPEP1, SCRIB, SCRN1, SCRN2, SCRN3, SCTR, SCTR-AS1, SCUBE1, SCUBE3, SCYL1, SCYL3, SDAD1, SDAD1-AS1,
SDAD1P1, SDC1, SDC2, SDC3, SDC4, SDCBP, SDCBP2, SDCBP2-AS1, SDCCAG8, SDE2, SDF2, SDF2L1, SDF4, SDHA, SDHAF1, SDHAF2, SDHAF3, SDHAF4, SDHAP1, SDHAP2, SDHAP3, SDHAP4, SDHB, SDHC, SDHD,
SDK1, SDK2, SDR39U1, SDR42E2, SDSL, SEC11A, SEC11C, SEC13, SEC14L1, SEC14L2, SEC14L5, SEC16A, SEC1P, SEC22A, SEC22B, SEC22C, SEC23A, SEC23A-AS1, SEC23B, SEC23IP, SEC24A, SEC24B, SEC24B-AS1, SEC24C, SEC24D,
SEC31A, SEC31B, SEC61A1, SEC61A2, SEC61B, SEC61G, SEC61G-DT, SEC62, SEC63, SECISBP2, SECISBP2L, SECTM1, SEH1L, SEL1L, SEL1L2, SEL1L3, SELENBP1, SELENOF, SELENOH, SELENOI, SELENOK, SELENOM, SELENON, SELENOO, SELENOOLP,
SELENOP, SELENOS, SELENOV, SELENOW, SELL, SELPLG, SEM1, SEMA3A, SEMA3B, SEMA3C, SEMA3D, SEMA3G, SEMA4A, SEMA4B, SEMA4C, SEMA4F, SEMA4G, SEMA5B, SEMA6A, SEMA6B, SEMA6C, SEMA6D, SEMA7A, SEMG1, SENP1,
SENP2, SENP3, SENP5, SENP6, SENP7, SENP8, SEPHS1, SEPHS1P6, SEPSECS, SEPTIN1, SEPTIN10, SEPTIN11, SEPTIN12, SEPTIN2, SEPTIN4, SEPTIN5, SEPTIN6, SEPTIN7, SEPTIN7-DT, SEPTIN7P13, SEPTIN7P2, SEPTIN7P9, SEPTIN8, SEPTIN9, SEPTIN9-DT,
SERAC1, SERBP1, SERF2, SERGEF, SERHL, SERHL2, SERINC1, SERINC2, SERINC3, SERINC4, SERINC5, SERP1, SERP2, SERPINA1, SERPINA10, SERPINA11, SERPINA12, SERPINA13P, SERPINA3, SERPINA4, SERPINA5, SERPINB1, SERPINB6, SERPINB8, SERPINC1,
SERPIND1, SERPINE1, SERPINE2, SERPINF1, SERPINF2, SERPINH1, SERPINI1, SERTAD1, SERTAD2, SERTAD3, SERTAD3-AS1, SESN1, SESN2, SESN3, SESTD1, SET, SETBP1, SETD1A, SETD1B, SETD2, SETD3, SETD4, SETD5, SETD6, SETD9,
SETDB1, SETDB2, SETMAR, SETX, SEZ6, SEZ6L, SEZ6L2, SF1, SF3A1, SF3A2, SF3A3, SF3B1, SF3B2, SF3B3, SF3B4, SF3B5, SF3B6, SFI1, SFMBT1, SFMBT2, SFN, SFPQ, SFR1, SFRP4, SFSWAP,
SFT2D1, SFT2D2, SFT2D3, SFTA2, SFTA3, SFXN1, SFXN2, SFXN3, SFXN4, SFXN5, SGCA, SGCE, SGCZ, SGF29, SGIP1, SGK1, SGK2, SGK3, SGMS1, SGMS2, SGO1, SGO2, SGPL1, SGPP1, SGSH,
SGSM1, SGSM2, SGSM3, SGTA, SGTB, SH2B1, SH2B2, SH2B3, SH2D1B, SH2D2A, SH2D3A, SH2D3C, SH2D4A, SH2D5, SH2D6, SH2D7, SH3BGR, SH3BGRL, SH3BGRL3, SH3BP1, SH3BP2, SH3BP4, SH3BP5, SH3BP5L, SH3D19,
SH3GL1, SH3GLB1, SH3GLB2, SH3KBP1, SH3PXD2A, SH3PXD2B, SH3RF1, SH3RF2, SH3RF3, SH3TC1, SH3YL1, SHANK1, SHANK2, SHARPIN, SHB, SHBG, SHC1, SHC2, SHC4, SHCBP1, SHF, SHFL, SHH, SHISA4, SHISA5,
SHKBP1, SHLD1, SHLD2, SHLD3, SHMT1, SHMT2, SHOC1, SHOC2, SHOX2, SHPK, SHPRH, SHQ1, SHROOM1, SHROOM3, SHTN1, SIAE, SIAH1, SIAH2, SIDT1, SIDT2, SIGIRR, SIGLEC6, SIGLECL1, SIGMAR1, SIK2,
SIK3, SIKE1, SIL1, SIMC1, SIN3A, SIN3B, SINHCAF, SIPA1, SIPA1L1, SIPA1L2, SIPA1L3, SIRAL1, SIRAL2, SIRPA, SIRPG, SIRT1, SIRT2, SIRT3, SIRT4, SIRT5, SIRT6, SIRT7, SIVA1, SIX1, SIX2,
SIX4, SIX5, SKA1, SKA2, SKA3, SKAP2, SKI, SKIC2, SKIC3, SKIC8, SKIDA1, SKIL, SKOR1, SKOR1-AS1, SKP1, SKP2, SLA2, SLAIN1, SLAIN2, SLAMF7, SLAMF8, SLBP, SLC10A3, SLC10A7, SLC11A1,
SLC11A2, SLC12A1, SLC12A2, SLC12A2-DT, SLC12A4, SLC12A5, SLC12A5-AS1, SLC12A6, SLC12A7, SLC12A8, SLC12A9, SLC12A9-AS1, SLC13A2, SLC13A4, SLC13A5, SLC14A2, SLC15A3, SLC15A4, SLC16A1, SLC16A10, SLC16A13, SLC16A14, SLC16A3, SLC16A4, SLC16A5,
SLC16A6, SLC16A7, SLC16A9, SLC17A1, SLC17A2, SLC17A3, SLC17A5, SLC17A6, SLC17A8, SLC17A9, SLC18B1, SLC19A1, SLC19A2, SLC19A3, SLC1A4, SLC1A5, SLC20A1, SLC20A2, SLC22A1, SLC22A11, SLC22A14, SLC22A15, SLC22A16, SLC22A17, SLC22A20P,
SLC22A23, SLC22A3, SLC22A31, SLC22A4, SLC22A5, SLC22A7, SLC23A1, SLC23A2, SLC24A1, SLC25A1, SLC25A10, SLC25A11, SLC25A12, SLC25A13, SLC25A14, SLC25A16, SLC25A17, SLC25A18, SLC25A19, SLC25A20, SLC25A21, SLC25A22, SLC25A23, SLC25A24, SLC25A25,
SLC25A26, SLC25A27, SLC25A28, SLC25A29, SLC25A3, SLC25A30, SLC25A32, SLC25A33, SLC25A34, SLC25A35, SLC25A36, SLC25A37, SLC25A39, SLC25A4, SLC25A40, SLC25A42, SLC25A43, SLC25A44, SLC25A45, SLC25A46, SLC25A48, SLC25A5, SLC25A5-AS1, SLC25A51, SLC25A53,
SLC25A6, SLC25A6P3, SLC26A1, SLC26A11, SLC26A2, SLC26A4, SLC26A6, SLC27A1, SLC27A2, SLC27A3, SLC27A4, SLC27A5, SLC27A6, SLC28A1, SLC28A2-AS1, SLC29A1, SLC29A2, SLC29A3, SLC2A1, SLC2A1-DT, SLC2A10, SLC2A11, SLC2A12, SLC2A13, SLC2A2,
SLC2A4, SLC2A4RG, SLC2A5, SLC2A6, SLC2A8, SLC2A9, SLC30A1, SLC30A10, SLC30A2, SLC30A3, SLC30A4, SLC30A5, SLC30A6, SLC30A6-DT, SLC30A7, SLC30A9, SLC31A1, SLC31A2, SLC33A1, SLC33A2, SLC34A1, SLC34A2, SLC34A3, SLC35A1, SLC35A2,
SLC35A3, SLC35A4, SLC35A5, SLC35B1, SLC35B2, SLC35B3, SLC35B4, SLC35C1, SLC35D1, SLC35D2, SLC35D4, SLC35E1, SLC35E2B, SLC35E4, SLC35F1, SLC35F2, SLC35F5, SLC35F6, SLC35G1, SLC35H1, SLC36A1, SLC36A3, SLC36A4, SLC37A1, SLC37A2,
SLC37A3, SLC37A4, SLC38A1, SLC38A10, SLC38A11, SLC38A12, SLC38A2, SLC38A2-AS1, SLC38A3, SLC38A4, SLC38A4-AS1, SLC38A5, SLC38A6, SLC38A7, SLC38A8, SLC38A9, SLC39A1, SLC39A10, SLC39A11, SLC39A13, SLC39A13-AS1, SLC39A14, SLC39A3, SLC39A4, SLC39A5,
SLC39A6, SLC39A7, SLC39A8, SLC39A9, SLC3A2, SLC40A1, SLC41A1, SLC41A2, SLC41A3, SLC41A3-AS1, SLC43A1, SLC43A2, SLC43A3, SLC44A1, SLC44A2, SLC44A3, SLC44A3-AS1, SLC44A4, SLC45A1, SLC45A3, SLC45A4, SLC45A4-AS1, SLC46A1, SLC47A1, SLC47A2,
SLC48A1, SLC49A3, SLC49A4, SLC4A1, SLC4A11, SLC4A1AP, SLC4A2, SLC4A3, SLC4A5, SLC4A8, SLC4A8-AS1, SLC50A1, SLC51A, SLC51B, SLC52A2, SLC52A3, SLC5A10, SLC5A11, SLC5A2, SLC5A3, SLC5A4-AS1, SLC5A5, SLC5A6, SLC5A9, SLC60A1,
SLC60A2, SLC60A2-DT, SLC61A1, SLC66A1, SLC66A2, SLC66A3, SLC67A1, SLC67A1-AS, SLC67A2, SLC68A1, SLC6A1, SLC6A12, SLC6A13, SLC6A14, SLC6A16, SLC6A4, SLC6A6, SLC6A8, SLC6A9, SLC71A2, SLC71A3P, SLC75A1, SLC7A1, SLC7A2, SLC7A5P1,
SLC7A6, SLC7A6OS, SLC7A7, SLC7A8, SLC7A9, SLC8A2, SLC8B1, SLC9A1, SLC9A2, SLC9A3-OT1, SLC9A3P2, SLC9A4, SLC9A5, SLC9A6, SLC9A7, SLC9A7P1, SLC9A8, SLC9A9, SLC9B1, SLC9B2, SLC9C2, SLC9D1, SLCO1A2, SLCO2B1, SLCO3A1,
SLCO4A1, SLCO4A1-AS1, SLEAR, SLF1, SLF2, SLFN11, SLFN12, SLFNL1, SLIRP, SLIRP-OT1, SLIT1, SLIT2, SLK, SLMAP, SLPI, SLTM, SLU7, SLX4, SLX4IP, SLX9, SMAD1, SMAD2, SMAD3, SMAD3-AS1, SMAD4,
SMAD5, SMAD6, SMAD7, SMAGP, SMAP1, SMAP2, SMARCA1, SMARCA2, SMARCA4, SMARCAD1, SMARCAD1-DT, SMARCAL1, SMARCC1, SMARCC2, SMARCD1, SMARCD2, SMARCD3, SMARCE1, SMASR, SMBD1P, SMC1A, SMC1B, SMC2, SMC3, SMC4,
SMC6, SMCHD1, SMCO4, SMCP, SMCR8, SMDT1, SMG1, SMG1P1, SMG1P3, SMG1P5, SMG5, SMG6, SMG7, SMG7-AS1, SMG8, SMG9, SMIM1, SMIM10L1, SMIM10L2A, SMIM12, SMIM13, SMIM14, SMIM14-DT, SMIM15, SMIM19,
SMIM20, SMIM22, SMIM24, SMIM26, SMIM29, SMIM29-AS1, SMIM30, SMIM36, SMIM47, SMIM5, SMIM7, SMIM9, SMKR1, SMLR1, SMNDC1, SMO, SMOX, SMPD1, SMPD2, SMPD3, SMPD4, SMPD4BP, SMPD4P1, SMTN, SMTNL2,
SMU1, SMUG1, SMURF1, SMURF2, SMYD1, SMYD2, SMYD3, SMYD4, SMYD5, SNAI1, SNAI2, SNAI3, SNAI3-AS1, SNAP23, SNAP25-AS1, SNAP29, SNAP47, SNAP91, SNAPC1, SNAPC2, SNAPC3, SNAPC4, SNAPC5, SNAPIN, SNCAIP,
SNCG, SND1, SNED1, SNF8, SNHG1, SNHG10, SNHG11, SNHG12, SNHG15, SNHG16, SNHG17, SNHG19, SNHG20, SNHG25, SNHG26, SNHG29, SNHG3, SNHG31, SNHG32, SNHG33, SNHG4, SNHG5, SNHG7, SNHG8, SNIP1,
SNN, SNORA13, SNORA14B, SNORA16A, SNORA17A, SNORA17B, SNORA20B, SNORA21, SNORA21B, SNORA24, SNORA24B, SNORA26, SNORA29, SNORA33, SNORA38, SNORA3A, SNORA3B, SNORA44, SNORA48, SNORA50C, SNORA51, SNORA52, SNORA56, SNORA57, SNORA5C,
SNORA6, SNORA60, SNORA61, SNORA63B, SNORA64, SNORA65, SNORA68, SNORA70, SNORA70J, SNORA71D, SNORA71E, SNORA73A, SNORA73B, SNORA74D, SNORA77B, SNORA78, SNORA7A, SNORA80A, SNORA80B, SNORA84, SNORA9, SNORC, SNORD10, SNORD100, SNORD101,
SNORD104, SNORD110, SNORD115-31, SNORD118, SNORD12, SNORD12B, SNORD12C, SNORD13, SNORD13P3, SNORD14B, SNORD15A, SNORD17, SNORD1C, SNORD2, SNORD22, SNORD24, SNORD25, SNORD26, SNORD27, SNORD28, SNORD32A, SNORD33, SNORD34, SNORD35A, SNORD35B,
SNORD36A, SNORD36B, SNORD36C, SNORD37, SNORD38A, SNORD38B, SNORD3J, SNORD42A, SNORD42B, SNORD45C, SNORD46, SNORD49A, SNORD4A, SNORD50B, SNORD51, SNORD52, SNORD53B, SNORD54, SNORD55, SNORD58B, SNORD59A, SNORD60, SNORD61, SNORD83A, SNORD84,
SNORD86, SNORD88C, SNORD89, SNORD95, SNORD96A, SNORD99, snoZ196, SNPH, SNRK, SNRNP200, SNRNP25, SNRNP27, SNRNP35, SNRNP40, SNRNP48, SNRNP70, SNRPA, SNRPA1, SNRPA1-DT, SNRPB, SNRPB2, SNRPC, SNRPD1, SNRPD2, SNRPD3,
SNRPE, SNRPF, SNRPF-DT, SNRPG, SNRPN, SNTA1, SNTB1, SNTB2, SNTG1, SNTG2, SNU13, SNUPN, SNURF, SNW1, SNX1, SNX10, SNX10-AS1, SNX11, SNX12, SNX13, SNX14, SNX16, SNX17, SNX18, SNX19,
SNX19P4, SNX2, SNX21, SNX22, SNX24, SNX25, SNX25P1, SNX27, SNX29, SNX29P2, SNX3, SNX30, SNX30-DT, SNX31, SNX32, SNX33, SNX4, SNX5, SNX6, SNX8, SNX9, SNX9-AS1, SOAT2, SOBP, SOCS1,
SOCS2, SOCS2-AS1, SOCS3, SOCS3-DT, SOCS4, SOCS5, SOCS6, SOCS7, SOD1, SOD2, SOFU1, SOHLH2, SON, SORBS1, SORBS2, SORBS3, SORCS2, SORD, SORD2P, SORL1, SORT1, SOS1, SOS2, SOWAHA, SOWAHB,
SOWAHC, SOWAHCP5, SOWAHD, SOX12, SOX13, SOX18, SOX2-OT, SOX30, SOX5, SOX6, SOX9, SOX9-AS1, SP1, SP100, SP110, SP140L, SP2, SP3, SP4, SP5, SP6, SP7, SP8, SP9, SPA17,
SPAAR, SPACA3, SPACA5, SPACA6, SPACA9, SPAG1, SPAG16, SPAG17, SPAG4, SPAG5, SPAG6, SPAG7, SPAG8, SPAG9, SPARC, SPART, SPART-AS1, SPAST, SPATA1, SPATA12, SPATA13, SPATA2, SPATA20, SPATA21, SPATA24,
SPATA25, SPATA2L, SPATA33, SPATA4, SPATA41, SPATA6, SPATA6L, SPATA7, SPATC1L, SPATS1, SPATS2, SPATS2L, SPC24, SPC25, SPCS1, SPCS2, SPCS3, SPCS3-AS1, SPDL1, SPDYA, SPDYC, SPECC1, SPECC1-DT, SPECC1L, SPECC1L-ADORA2A,
SPEF1, SPEF2, SPEG, SPEN, SPEN-AS1, SPESP1, SPG11, SPG21, SPHK1, SPHK2, SPI1, SPICE1, SPIDR, SPIN1, SPIN2B, SPIN3, SPINDOC, SPINK1, SPINK13, SPINK4, SPINT1, SPINT1-AS1, SPINT2, SPIRE1, SPIRE2,
SPMAP2, SPMAP2L, SPMIP4, SPMIP6, SPMIP8, SPN, SPNS1, SPNS2, SPO11, SPOCD1, SPOCK1, SPOCK2, SPON2, SPOP, SPOPL, SPP1, SPPL2A, SPPL2B, SPPL3, SPR, SPRED1, SPRED2, SPRED3, SPRING1, SPRTN,
SPRY1, SPRY2, SPRY4, SPRYD3, SPRYD4, SPRYD7, SPSB1, SPSB3, SPTA1, SPTAN1, SPTB, SPTBN1, SPTBN2, SPTBN4, SPTBN5, SPTLC1, SPTLC2, SPTLC3, SPTSSA, SPTSSB, SPTY2D1, SQLE, SQLE-DT, SQOR, SQSTM1,
SRA1, SRARP, SRBD1, SRC, SRCAP, SRCAP-AS1, SRCIN1, SRD5A1, SRD5A3, SRD5A3-AS1, SREBF1, SREBF2, SREK1, SREK1IP1, SREK1IP1P2, SRF, SRFBP1, SRGAP1, SRGAP2, SRGAP2C, SRGAP3, SRGN, SRI, SRM, SRMS,
SRP14, SRP14-DT, SRP19, SRP54, SRP68, SRP72, SRP9, SRPK1, SRPK2, SRPRA, SRPRB, SRRD, SRRM1, SRRM2, SRRM2-AS1, SRRM3, SRRM5, SRRT, SRSF1, SRSF10, SRSF11, SRSF2, SRSF3, SRSF4, SRSF5
